Organism: Mus musculus
Source: Alliance of Genome Resources curated wild-type expression
Aspect: anatomical structure

Genes expressed here (1):
- Itln1 (intelectin 1 (galactofuranose binding)): (TS28, immunohistochemistry) PMID:15222482

Structure: ovary theca interna
Identifier: EMAPA:37013
Parent terms: part of ovary theca
